NEDD8 activating enzyme activity
Xenopus laevis, Gene Ontology annotations

Catalysis of the initiation of the NEDD8 (RUB1) conjugation cascade.

Identifier: GO:0019781
Synonyms: RUB1 activating enzyme activity
Parent terms: is a ubiquitin-like modifier activating enzyme activity
Aspect: molecular function
Evidence codes: IEA electronic annotation

Genes annotated directly (3):
- nae1.S (NEDD8 activating enzyme E1 subunit 1 S homeolog): enables, IEA
- uba3.S (ubiquitin like modifier activating enzyme 3 S homeolog): enables, IEA
- uba3.L (ubiquitin like modifier activating enzyme 3 L homeolog): enables, IEA
